Relations of Homo sapiens LYG1 in curated interaction databases, through Pathway Commons

LYG1 interacts with ENY2 (IntAct/BioGRID) [PMID 30021884]; HTT (IntAct) [PMID 32814053]; TMEM179B (IntAct/BioGRID) [PMID 32296183]; VENTX (IntAct/BioGRID) [PMID 32296183].